Gene list: GOBP_CELL_SUBSTRATE_JUNCTION_ORGANIZATION
Species: Homo sapiens
Database: MSigDB 2026.2.Hs, GO biological process
Description: cell-substrate junction organization
Exact source: GO:0150115

Members (104):
- ACTN2 (actinin alpha 2)
- ROCK1 (Rho associated coiled-coil containing protein kinase 1)
- THY1 (Thy-1 cell surface antigen)
- MACF1 (microtubule actin crosslinking factor 1)
- LIMCH1 (LIM and calponin homology domains 1)
- CLASP2 (cytoplasmic linker associated protein 2)
- ANKRD28 (ankyrin repeat domain 28)
- THBS1 (thrombospondin 1)
- CLASP1 (cytoplasmic linker associated protein 1)
- NRP1 (neuropilin 1)
- PTK2 (protein tyrosine kinase 2)
- SLK (STE20 like kinase)
- PPM1F (protein phosphatase, Mg2+/Mn2+ dependent 1F)
- MAPRE2 (microtubule associated protein RP/EB family member 2)
- DAPK3 (death associated protein kinase 3)
- RAB40C (RAB40C, member RAS oncogene family)
- LAMC1 (laminin subunit gamma 1)
- SLC9A1 (solute carrier family 9 member A1)
- ITGA6 (integrin subunit alpha 6)
- OSBPL3 (oxysterol binding protein like 3)
- ACTN3 (actinin alpha 3)
- FERMT2 (FERM domain containing kindlin 2)
- ROCK2 (Rho associated coiled-coil containing protein kinase 2)
- LAMA3 (laminin subunit alpha 3)
- ARHGAP6 (Rho GTPase activating protein 6)
- MAP4K4 (mitogen-activated protein kinase kinase kinase kinase 4)
- KDR (kinase insert domain receptor)
- ITGB4 (integrin subunit beta 4)
- PIK3R1 (phosphoinositide-3-kinase regulatory subunit 1)
- ARHGEF7 (Rho guanine nucleotide exchange factor 7)
- DMTN (dematin actin binding protein)
- RCC2 (regulator of chromosome condensation 2)
- PTPRJ (protein tyrosine phosphatase receptor type J)
- RNF7 (ring finger protein 7)
- ACVRL1 (activin A receptor like type 1)
- CORO2B (coronin 2B)
- LDB1 (LIM domain binding 1)
- COL16A1 (collagen type XVI alpha 1 chain)
- PRICKLE1 (prickle planar cell polarity protein 1)
- ITGA2 (integrin subunit alpha 2)
- TSPAN11 (tetraspanin 11)
- DUSP3 (dual specificity phosphatase 3)
- ABL1 (ABL proto-oncogene 1, non-receptor tyrosine kinase)
- RHOU (ras homolog family member U)
- GREM1 (gremlin 1, DAN family BMP antagonist)
- BCR (BCR activator of RhoGEF and GTPase)
- THSD1 (thrombospondin type 1 domain containing 1)
- RAB40A (RAB40A, member RAS oncogene family)
- VAPA (VAMP associated protein A)
- TESK2 (testis associated actin remodelling kinase 2)
- TEK (TEK receptor tyrosine kinase)
- COL17A1 (collagen type XVII alpha 1 chain)
- DLC1 (DLC1 Rho GTPase activating protein)
- MYOC (myocilin)
- CAMSAP3 (calmodulin regulated spectrin associated protein family member 3)
- APOD (apolipoprotein D)
- SORBS1 (sorbin and SH3 domain containing 1)
- PEAK1 (pseudopodium enriched atypical kinase 1)
- CTTN (cortactin)
- TAOK2 (TAO kinase 2)
- DUSP22 (dual specificity phosphatase 22)
- HRG (histidine rich glycoprotein)
- SFRP1 (secreted frizzled related protein 1)
- PRKCA (protein kinase C alpha)
- CFL1 (cofilin 1)
- VCL (vinculin)
- EPHA3 (EPH receptor A3)
- RAB8B (RAB8B, member RAS oncogene family)
- PHLDB2 (pleckstrin homology like domain family B member 2)
- CUL5 (cullin 5)
- TLN1 (talin 1)
- SRC (SRC proto-oncogene, non-receptor tyrosine kinase)
- PTPRK (protein tyrosine phosphatase receptor type K)
- FAM107A (family with sequence similarity 107 member A)
- PTEN (phosphatase and tensin homolog)
- WNT4 (Wnt family member 4)
- ACTG1 (actin gamma 1)
- ACTN1 (actinin alpha 1)
- FN1 (fibronectin 1)
- S100A10 (S100 calcium binding protein A10)
- RHOA (ras homolog family member A)
- RHOD (ras homolog family member D)
- CDH11 (cadherin 11)
- PLEC (plectin)
- PTPRA (protein tyrosine phosphatase receptor type A)
- TRIP6 (thyroid hormone receptor interactor 6)
- GPM6B (glycoprotein M6B)
- CAPN2 (calpain 2)
- CORO1C (coronin 1C)
- PAK4 (p21 (RAC1) activated kinase 4)
- PIP5K1A (phosphatidylinositol-4-phosphate 5-kinase type 1 alpha)
- ITGB1BP1 (integrin subunit beta 1 binding protein 1)
- TSC1 (TSC complex subunit 1)
- SMAD3 (SMAD family member 3)
- LAMTOR2 (late endosomal/lysosomal adaptor, MAPK and MTOR activator 2)
- IQSEC1 (IQ motif and Sec7 domain ArfGEF 1)
- RAC1 (Rac family small GTPase 1)
- MMP14 (matrix metallopeptidase 14)
- VEGFA (vascular endothelial growth factor A)
- SDC4 (syndecan 4)
- WHAMM (WASP homolog associated with actin, golgi membranes and microtubules)
- EFNA5 (ephrin A5)
- ARF6 (ARF GTPase 6)
- DST (dystonin)
